Relations of Homo sapiens ACAT2 in MSigDB transcription factor motif sets, through Pathway Commons

ACAT2 has its expression controlled by SP1.